Organism: Homo sapiens
Source: Harmonizome dataset GO Biological Process Annotations 2023
Set type: biological process
Association: gene-biological process associations from curated gene annotations
Measurement: association by literature curation

Genes (14):
- AKAP13 (A-kinase anchoring protein 13)
- ASB2 (ankyrin repeat and SOCS box containing 2)
- BMP2 (bone morphogenetic protein 2)
- CBY1 (chibby 1, beta catenin antagonist)
- EEF1AKMT4-ECE2 (EEF1AKMT4-ECE2 readthrough)
- GATA6 (GATA binding protein 6)
- GREM1 (gremlin 1, DAN family BMP antagonist)
- KDM6B (lysine demethylase 6B)
- MESP1 (mesoderm posterior bHLH transcription factor 1)
- MYOCD (myocardin)
- NRG1 (neuregulin 1)
- SIK1 (salt inducible kinase 1)
- SIRT6 (sirtuin 6)
- TGFB2 (transforming growth factor beta 2)

Set: cardiocyte differentiation
The process in which a relatively unspecialized cell acquires the specialized structural and/or functional features of a cell that will form part of the cardiac organ of an individual. (Gene Ontology, GO_0035051)
Link: http://amigo.geneontology.org/amigo/term/GO_0035051
